Organism: Mus musculus
Source: Enrichr library MGI Mammalian Phenotype Level 4 2024
Set type: genes associated with a phenotype
Resource: http://www.informatics.jax.org/

Genes (33):
Eps8l2, Il2rb, Shh, Kcnma1, Fgf10, Ikzf2, Marveld2, Tub, Tbx1, Baiap2l2, Cib2, Mks1, Elmod1, Slc12a2, Kcnj11, Cdh23, Slc25a1, Bmp5, Lmna, Casp3, Grxcr1, Fgf3, Nptn, Mgrn1, Hoxa2,
Tyrp1, Col9a2, Prkra, Fbn2, Gabpa, Tmc1, Mpzl2, Cib3

Set: Abnormal Ear Morphology MP:0002102
